# U1 snRNP binding

Organism: Gallus gallus
Source: Gene Ontology annotations
Aspect: molecular function
Evidence codes: IBA biological aspect of ancestor

Binding to a U1 small nuclear ribonucleoprotein particle.

Genes annotated directly (1):
- RBM23 (RNA binding motif protein 23): enables, IBA

Identifier: GO:1990446
Parent terms: is a snRNP binding
